Organism: Homo sapiens
Source: miEAA, NPInter mature

microRNAs (1):
- hsa-miR-371a-3p

microRNA set: AP001052.9
